ZNF283 (zinc finger protein 283)
Homo sapiens, ChEA3, Enrichr query co-occurrence library

Content: the 300 genes that most often appear with the factor in gene lists submitted for enrichment analysis

Co-occurring genes (299):
EGR1, NCOA3, ARHGAP42, ZNF227, ZNF234, ZNF91, HOOK1, ZNF45, ZNF404, PXDN, ZNF780B, SLC7A11, HOOK2, POLR1B, ZNF567, ZNF566, ZNF268, ZNF420, ZFP14, LCOR, ZNF226, ZNF585B, ZNF180, SERPINB8, ZNF221,
RNF141, ZNF83, ZNF260, ZNF284, ZNF772, ZNF320, ZNF850, CADPS2, POLR1G, PDPK1, NABP1, MLF2, ZNF302, CCND1, ZNF585A, ZNF607, ZNF345, AURKB, ZNF107, ZNF37A, PIGU, BHLHE40, ZNF224, SMIM29, ZNF776,
ZNF429, DDR2, DST, ZNF112, POPDC1, ZNF571, PCDHB16, ZNF829, ZNF845, ZNF43, ZFP30, ZNF701, CPA4, SGK1, PLK2, ZNF568, ZNF570, GDF15, ATRX, ZNF780A, ZNF223, ZNF615, CXCL10, ZNF493, ZNF431,
FZD9, GNPDA1, FOS, ZNF30, LRIG1, HHAT, ZNF480, CDKN1A, PRKCSH, PKN1, DDIT4, PHLDA1, DUSP5, ZNF426, ZNF573, EFNA2, EPRS1, ZNF594, ZNF155, ZNF347, ID3, DUSP6, ZNF546, ZNF529, ZNF551,
ZNF253, ZNF527, ID1, ZNF681, LPAR1, SESN3, ABCB1, ZNF383, FANCA, ZNF233, ZNF680, ZNF470, ITGAV, JUN, ARRDC3, PIK3R1, TSC22D1, SLC1A3, CELSR1, ZNF790, ZNF440, ZNF793, ZNF28, FAM13A, ZNF175,
ZNF85, NFIB, ZNF235, CTDSP2, DHX15, OXR1, CPOX, ZNF583, ZNF737, ZNF14, PLPPR3, ASPM, RGS2, ETNK1, FAT1, HIF1A, ZNF714, ZNF160, ZNF136, ATOSA, PDE4DIP, CDK6, FGFR1, ZNF550, ZNF808,
ARHGAP18, FHL2, PGAP1, NR4A2, SACS, TCF7L2, ZNF441, ZNF880, ZNF600, THBS1, CHD9, ETS1, DNA2, MYC, FEM1C, ZNF528, ZNF329, ZNF117, NBEA, ARID5B, ANKRD36, METAP2, ZNF468, ZNF461, ZNF518A,
SLC39A10, SEMA3C, KLF10, FAM13B, NOC3L, ZNF331, ZNF184, ZNF606, ZNF300, ZNF485, FMO4, TRAF3, SMARCAD1, DDX60L, ZNF678, ZNF542P, ZNF708, ZNF222, ZNF569, ZNF544, ZNF813, BBS10, ZNF292, TOP2A, ARID2,
ABLIM1, ZNF506, ZNF267, SAMD9, ZNF415, ZNF417, UBR1, ITPR2, ATF7IP, CSRNP1, FKBP5, DKK1, ZNF432, ZNF17, ZNF614, TXNIP, TMEM67, MTERF1, EFNB2, MTUS1, ARHGEF3, LIMA1, VEGFA, ZNF134, ZNF765,
COLEC11, VSIG2, CHEK2, SLC2A3, ARRDC4, PITRM1, BTAF1, ZNF675, CHD6, CCN1, FKTN, DUSP4, ITGB8, ZNF141, ZNF248, ZNF229, CCN2, ZNF285, BAZ2B, KNL1, FAT4, CNTN1, SLC7A5, WDR36, CEMIP2,
ZNF189, MAP1B, IFI44L, ZNF836, YOD1, TRIM2, PTPN13, XRN1, NRIP1, KIF20B, ZNF773, CKAP2L, SETX, MELTF, HSPH1, ADM, TLR3, KLHL15, NRCAM, RHOB, ENC1, MYO10, ZNF256, ZNF100, AHNAK2,
TINAGL1, ANXA3, CITED2, TNFAIP3, KCNJ2, SLC4A7, ZNF121, ZNF649, ZNF181, DMXL1, ATP10D, CALD1, KCNN4, TSC22D3, ZFP36L1, VCAN, CEP192, MYOF, ZNF562, ZNF416, ZNF700, ZNF611, ARL4C, MYO1B
